Organism: Homo sapiens
Source: Harmonizome dataset GO Biological Process Annotations 2025
Set type: biological process
Association: gene-biological process associations from curated gene annotations
Measurement: association by literature curation

Genes (10):
CD4, IL15, IL15RA, IL2RB, IL2RG, JAK1, JAK3, PLCB1, STAT3, STAT5A

Set: interleukin-15-mediated signaling pathway
A series of molecular signals initiated by the binding of interleukin-15 to a receptor on the surface of a cell, and ending with regulation of a downstream cellular process, e.g. transcription. (Gene Ontology, GO_0035723)
Link: http://amigo.geneontology.org/amigo/term/GO:0035723
